# vinculin binding (GO:0017166)

Organism: Homo sapiens
Source: miEAA, GO Annotations indirect mature

microRNAs (272):
hsa-let-7b-5p hsa-miR-1-3p hsa-miR-1183 hsa-miR-1224-3p hsa-miR-1228-3p hsa-miR-1229-3p hsa-miR-1229-5p hsa-miR-124-3p hsa-miR-1255a hsa-miR-1255b-5p hsa-miR-1260a hsa-miR-1260b hsa-miR-1262 hsa-miR-1268a hsa-miR-1268b hsa-miR-1271-5p hsa-miR-1273h-5p hsa-miR-1275 hsa-miR-137-3p hsa-miR-139-3p hsa-miR-142-3p hsa-miR-145-5p hsa-miR-147a hsa-miR-152-5p hsa-miR-155-5p
hsa-miR-16-5p hsa-miR-182-3p hsa-miR-182-5p hsa-miR-1827 hsa-miR-185-5p hsa-miR-186-3p hsa-miR-186-5p hsa-miR-18a-3p hsa-miR-18a-5p hsa-miR-18b-5p hsa-miR-1915-5p hsa-miR-192-5p hsa-miR-193a-3p hsa-miR-193b-3p hsa-miR-197-5p hsa-miR-19a-5p hsa-miR-19b-1-5p hsa-miR-19b-2-5p hsa-miR-203a-3p hsa-miR-203b-5p hsa-miR-2052 hsa-miR-206 hsa-miR-21-5p hsa-miR-2113 hsa-miR-212-3p
hsa-miR-215-5p hsa-miR-218-5p hsa-miR-221-3p hsa-miR-222-3p hsa-miR-223-5p hsa-miR-224-3p hsa-miR-24-3p hsa-miR-2467-3p hsa-miR-25-3p hsa-miR-2681-5p hsa-miR-26a-1-3p hsa-miR-26a-2-3p hsa-miR-26b-5p hsa-miR-27b-5p hsa-miR-296-3p hsa-miR-297 hsa-miR-29a-3p hsa-miR-29b-1-5p hsa-miR-30a-5p hsa-miR-30b-3p hsa-miR-30c-1-3p hsa-miR-30c-2-3p hsa-miR-31-5p hsa-miR-3115 hsa-miR-3122
hsa-miR-3123 hsa-miR-3132 hsa-miR-3136-3p hsa-miR-3157-5p hsa-miR-3165 hsa-miR-320a-3p hsa-miR-320b hsa-miR-320c hsa-miR-320d hsa-miR-329-3p hsa-miR-331-3p hsa-miR-335-5p hsa-miR-33b-3p hsa-miR-340-3p hsa-miR-34b-3p hsa-miR-34c-3p hsa-miR-3613-3p hsa-miR-362-3p hsa-miR-3621 hsa-miR-3646 hsa-miR-3662 hsa-miR-3678-3p hsa-miR-3682-5p hsa-miR-3689a-3p hsa-miR-3689b-3p
hsa-miR-3689c hsa-miR-3691-3p hsa-miR-3691-5p hsa-miR-3692-5p hsa-miR-371a-3p hsa-miR-371a-5p hsa-miR-371b-3p hsa-miR-371b-5p hsa-miR-372-5p hsa-miR-373-5p hsa-miR-383-3p hsa-miR-3913-3p hsa-miR-3913-5p hsa-miR-3915 hsa-miR-3919 hsa-miR-3928-3p hsa-miR-3941 hsa-miR-3973 hsa-miR-423-3p hsa-miR-423-5p hsa-miR-4252 hsa-miR-4264 hsa-miR-4271 hsa-miR-4282 hsa-miR-4284
hsa-miR-4290 hsa-miR-4293 hsa-miR-4300 hsa-miR-4313 hsa-miR-4429 hsa-miR-4433a-5p hsa-miR-4433b-5p hsa-miR-4446-5p hsa-miR-4447 hsa-miR-4455 hsa-miR-4472 hsa-miR-4475 hsa-miR-450a-1-3p hsa-miR-4525 hsa-miR-455-3p hsa-miR-4635 hsa-miR-4639-5p hsa-miR-4649-3p hsa-miR-4651 hsa-miR-466 hsa-miR-4662a-3p hsa-miR-4665-5p hsa-miR-4672 hsa-miR-4701-3p hsa-miR-4705
hsa-miR-4714-3p hsa-miR-4723-5p hsa-miR-4725-3p hsa-miR-4731-5p hsa-miR-4734 hsa-miR-4735-3p hsa-miR-4753-5p hsa-miR-4796-3p hsa-miR-484 hsa-miR-488-3p hsa-miR-5000-5p hsa-miR-5010-3p hsa-miR-5010-5p hsa-miR-505-3p hsa-miR-511-3p hsa-miR-515-3p hsa-miR-519e-3p hsa-miR-520g-3p hsa-miR-520h hsa-miR-522-3p hsa-miR-542-3p hsa-miR-544b hsa-miR-548aa hsa-miR-548ac hsa-miR-548ap-3p
hsa-miR-548bb-3p hsa-miR-548d-3p hsa-miR-548h-3p hsa-miR-548t-3p hsa-miR-548z hsa-miR-556-3p hsa-miR-5579-5p hsa-miR-5591-5p hsa-miR-561-3p hsa-miR-561-5p hsa-miR-567 hsa-miR-5693 hsa-miR-5696 hsa-miR-5698 hsa-miR-574-5p hsa-miR-579-3p hsa-miR-597-3p hsa-miR-600 hsa-miR-603 hsa-miR-6071 hsa-miR-6077 hsa-miR-608 hsa-miR-6080 hsa-miR-6090 hsa-miR-615-3p
hsa-miR-616-5p hsa-miR-622 hsa-miR-625-5p hsa-miR-637 hsa-miR-6499-3p hsa-miR-6512-5p hsa-miR-6513-5p hsa-miR-661 hsa-miR-664b-3p hsa-miR-6718-5p hsa-miR-6726-5p hsa-miR-6736-5p hsa-miR-6741-5p hsa-miR-6742-3p hsa-miR-6744-5p hsa-miR-6748-3p hsa-miR-6751-5p hsa-miR-6752-5p hsa-miR-6756-5p hsa-miR-6759-3p hsa-miR-6764-3p hsa-miR-6766-5p hsa-miR-6769a-3p hsa-miR-6776-5p hsa-miR-6779-5p
hsa-miR-6780a-5p hsa-miR-6780b-5p hsa-miR-6782-3p hsa-miR-6782-5p hsa-miR-6788-5p hsa-miR-6793-3p hsa-miR-6801-5p hsa-miR-6803-5p hsa-miR-6808-5p hsa-miR-6818-5p hsa-miR-6821-5p hsa-miR-6824-3p hsa-miR-6827-3p hsa-miR-6827-5p hsa-miR-6828-3p hsa-miR-6830-5p hsa-miR-6835-5p hsa-miR-6842-5p hsa-miR-6853-3p hsa-miR-6867-5p hsa-miR-6870-5p hsa-miR-6884-3p hsa-miR-6889-3p hsa-miR-6892-5p hsa-miR-6893-5p
hsa-miR-7110-5p hsa-miR-7111-5p hsa-miR-7150 hsa-miR-744-5p hsa-miR-760 hsa-miR-769-3p hsa-miR-7706 hsa-miR-7977 hsa-miR-8068 hsa-miR-8080 hsa-miR-8485 hsa-miR-877-5p hsa-miR-885-5p hsa-miR-887-5p hsa-miR-9-3p hsa-miR-920 hsa-miR-92a-2-5p hsa-miR-92a-3p hsa-miR-92b-3p hsa-miR-93-3p hsa-miR-940 hsa-miR-96-5p
